Organism: Homo sapiens
Source: ChEA3 tissue library, endocrine glands
Content: genes co-expressed with the factor in samples of this tissue

Co-expressed genes (300):
RPSAP44, CEP135, CALM2P2, RP11-648O15.1, GFAP, MTND1P32, PXDNL, DNAI7, YWHAQP5, CICP27, FBXO43, NOCT, IARS2P1, UBXN2A, OTUD6B, CELF5, AC016712.1, RP11-266L9.1, SALL4, RP5-1107A17.2, RP11-277P12.6, FBXO45, ZNF286A, DDX50P2, GABARAPL3,
HSPD1P11, CLLU1, OR8B7P, PRDM15, FHP1, FAUP2, TMEM39A, RP11-129B9.1, ACTG1P19, RP13-580B18.2, RP11-138H8.4, RP11-295H24.3, RP11-1072N2.2, RP3-514P16.1, CHST5, PPARGC1B, CENPI, MAGEA11, AC098831.4, RP11-123M21.2, DNMT3L, AC009487.6, PAX3, RP11-366M4.17, RPS3AP1,
OR8B6P, RPS24P17, SPO11, RPL12P34, HORMAD2, GARIN1B, PCDHB17P, RP11-560B16.5, HERC2P7, OR13C3, GNMT, PCDHB18P, MTMR8, HMGA1P3, OR3A1, HNRNPA3P12, ENSAP1, RP11-177B4.1, BEST2, RANP4, SLC8A3, RP3-399J4.2, DRGX, CXorf58, RP11-467L19.8,
DNAJC5G, SHC1P2, RPL23AP28, HAUS1, GTF2IP13, RP11-603B24.1, SYNGR4, RPS15AP12, RP11-290L7.5, DNAL1, RPL23AP62, AL590235.1, RP11-567M21.3, CABP4, CIAO3, MGAT4EP, RPL23AP24, C14orf39, BACH2, AC108039.1, NANOGP1, HOXD10, SMC1B, TAF1A, RPS4XP9,
STRN3, PRG4, RPF2, ZDHHC22, TCP11, TPM3P9, RP11-6B6.3, PIPOX, DDX55, RP11-65N13.6, NPM1P35, SPATA22, FLG2, RAD51AP2, BUB1, RP11-349N19.2, TPI1P1, DBNDD1, RRP1B, SANBR, RPSAP18, LINC03042, TMEM192, LAMB4, WDR43,
DRC7, ANP32BP3, DNAJC21, TERB1, RPS24P13, DCAF4L2, PMS2P9, UTP15, AL360294.1, CYLC2, RP1-89D4.1, AL928654.7, AC008686.1, RPL6P25, EFNA5, RP11-149F8.3, SUGT1P2, SLC6A20, PCDHB5, PAGE2B, SOHLH2, BTG3, NEDD4L, UTP23, RBM8B,
TEN1-CDK3, UBTFL9, MAGEA10, SLC36A2, CCR6, WDR17, RIT1, QTRT2, CACNG2, LYPD4, CPS1, REEP1, IL10, CENPL, DDX50, GFOD2, TNNI3K, ARHGAP42P5, KCNN1, ARGFXP2, EYA3, RRP15, GPR85, C3orf70, NANOS3,
GABRP, RLN2, TMC1, THRB, RP11-257K9.8, SVOP, MIXL1, AADAT, RP11-592N21.1, RP11-294C11.10, RPSAP53, MEFV, AURKB, RP11-307L3.2, TBX6, FMNL1, SYT14, GSTO2, FAM133A, BMPR1B, LIPC, BPNT1, PIAS2, CKLF-CMTM1, TWIST1,
ADH6, AXDND1, RPL5P12, DHX35, PAGE5, ZNF675, H2AC1, LRRC37A, TEN1, DUX4L19, CTB-159G17.4, RADX, CFAP210, ARHGEF10, SRGAP1, AQP6, IL12B, TRIM16, COL9A1, PCDHB16, LINS1, RUNX3, LPAR4, LRRC37A9P, STX2,
RPSAP29, AXL, HORMAD1, AC115617.2, ZWILCH, RPL31P2, VIRMA, CRX, MCTS2, ZUP1, CLN8, AC026248.1, G6PC1, SUN3, SPATA21, SCN11A, ABCE1, TPM4P1, GJA9, AL592183.1, CHRNB4, SLC25A26, KIF20B, RP11-430H12.2, ZNF555,
SENP5, ACSM6, CELF4, GNG4, SLC25A18, RTKN2, TRABD2A, RP11-29O13.1, PCDHGA10, MRPL12, LINC00933, PRR16, EXO1, VIL1, ZNF121, PTAFR, TCEA1P2, AC009950.1, SLC22A3, PRIM1, RBPJ, FZD7, ZNF764, TRMT6, BCAT2,
CELP, CCDC28A-AS1, ESF1, CCDC40, GOLGA8R, BROX, THAP2, CCNB1IP1, TTL, MORN3, FH, DNAH3, POLR1C, AK4P1, IGSF6, DCUN1D3, ONECUT3, ZNF347, MTA2, TRMT10C, CNKSR2, ARSG, IL40, PRAME, RP11-307P22.1

Transcription factor: ZNF280C (zinc finger protein 280C)
